Organism: Homo sapiens
Source: miEAA, miRWalk GO mature

microRNAs (11):
hsa-miR-128-3p, hsa-miR-132-3p, hsa-miR-142-3p, hsa-miR-181a-5p, hsa-miR-192-5p, hsa-miR-215-5p, hsa-miR-26b-5p, hsa-miR-30a-5p, hsa-miR-32-5p, hsa-miR-335-5p, hsa-miR-433-3p

microRNA set: GO0071218 cellular response to misfolded protein
